Organism: Arabidopsis thaliana
Source: Gene Ontology annotations
Aspect: cellular component
Evidence codes: HDA high-throughput direct assay; IBA biological aspect of ancestor; IDA direct assay; IEA electronic annotation

Genes annotated directly (48):
- CALS1 (callose synthase 1): located in, IDA PMID:11283334
- AT4G32285 (ENTH/ANTH/VHS superfamily protein): located in, IDA PMID:29511054
- GH9A1 (glycosyl hydrolase 9A1): located in, IDA PMID:10899980
- TPLATE (ARM repeat superfamily protein): is active in, IBA | located in, IDA PMID:17189342
- AT1G21660 (Chaperone DnaJ-domain superfamily protein): located in, IEA
- RABA2D (RAB GTPase homolog A2D): located in, IDA PMID:18239134
- NPSN11 (Putative plant snare 11): located in, IDA PMID:12068098
- DRP5A (Dynamin related protein 5A): located in, IDA PMID:18809930
- ATM1 (myosin 1): located in, HDA PMID:15469496; IDA PMID:18179725
- AT3G59290 (ENTH/VHS family protein): located in, IDA PMID:32989160
- AUR1 (ataurora1): located in, IDA PMID:22150830
- COBL8 (COBRA-like protein 8 precursor): is active in, IBA
- SAR1: located in, IDA PMID:22022536
- AT3G61560 (Reticulon family protein): colocalizes with, IDA PMID:26353761
- KAC1 (kinesin like protein for actin based chloroplast movement 1): located in, IDA PMID:16461285
- AT3G17900 (heat-inducible transcription repressor): located in, IDA PMID:32371545
- SYP31 (syntaxin of plants 31): located in, IDA PMID:12427991
- WIP1 (WPP domain interacting protein 1): is active in, IBA | located in, IDA PMID:17600715
- AT4G12780 (Chaperone DnaJ-domain superfamily protein): located in, IDA PMID:29511054; IEA
- AT4G36520 (Chaperone DnaJ-domain superfamily protein): located in, IEA
- DL3 (dynamin-like 3): located in, IDA PMID:18612642
- VAMP721 (vesicle-associated membrane protein 721): located in, IDA PMID:22022536; IDA PMID:37659090
- RABA2c (RAB GTPase homolog A2C): located in, IDA PMID:18239134
- RAB11c (RAB GTPase 11C): located in, IDA PMID:18239134
- MPK4 (MAP kinase 4): located in, IDA PMID:21098735
- SHV2 (COBRA-like extracellular glycosyl-phosphatidyl inositol-anchored protein family): is active in, IBA
- AUL1 (auxin-like 1 protein): located in, IEA
- HBT (CDC27 family protein): located in, IDA PMID:17944809
- SYP71 (syntaxin of plants 71): located in, IDA PMID:23515225
- SNAP33 (soluble N-ethylmaleimide-sensitive factor adaptor protein 33): located in, IDA PMID:11591731
- RABA3 (RAB GTPase homolog A3): located in, IDA PMID:18239134
- SYP132 (syntaxin of plants 132): located in, IDA PMID:21707889
- AT4G12770 (Chaperone DnaJ-domain superfamily protein): located in, IDA PMID:29511054; IEA
- RTNLB3 (Reticulan like protein B3): colocalizes with, IDA PMID:26353761
- DL1 (dynamin-like protein): located in, IDA PMID:12671086; IDA PMID:25234576; IDA PMID:28584166
- UPS5 (ureide permease 5): located in, IDA PMID:31862838
- COBL7 (COBRA-like protein-7 precursor): is active in, IBA | located in, IDA PMID:37853545
- RANGAP1 (RAN GTPase activating protein 1): is active in, IBA | located in, IDA PMID:15807788; IDA PMID:17600715
- EXO70A1 (exocyst subunit exo70 family protein A1): located in, IDA PMID:20870962
- WIP3: is active in, IBA
- AT2G43160 (ENTH/VHS family protein): located in, IDA PMID:32989160
- AT4G34660 (SH3 domain-containing protein): located in, IDA PMID:28584166; IDA PMID:29511054
- SYP121 (syntaxin of plants 121): located in, IDA PMID:21707889
- CLC2 (Clathrin light chain protein): located in, IDA PMID:21187379
- RABA2b (RAB GTPase homolog A2B): located in, IDA PMID:18239134
- WIP2 (WPP domain interacting protein 2): is active in, IBA | located in, IDA PMID:17600715
- DL1C (DYNAMIN-like 1C): located in, IDA PMID:12834397
- SYP111 (syntaxin of plants 111): located in, IDA PMID:19959995

GO term: cell plate
The nascent cell membrane and cell wall structure that forms between two daughter nuclei near the center of a dividing plant cell. It develops at the equatorial region of the phragmoplast. It grows outwards to join with the lateral walls and form two daughter cells.
Identifier: GO:0009504
Parent terms: is a cellular anatomical structure; part of cytoplasm
